# PMC10328386-DataSheet 1.pdf-0-ACVR1 ACVR1

Organism: Homo sapiens
Source: Enrichr library Rummagene kinases
Set type: gene sets mined from supplementary tables of open-access papers
Resource: https://rummagene.com/

Genes (37):
- AKT2 (AKT serine/threonine kinase 2)
- ANK3 (ankyrin 3)
- ARID1A (AT-rich interaction domain 1A)
- ATR (ATR checkpoint kinase)
- B2M (beta-2-microglobulin)
- BCL2L11 (BCL2 like 11)
- BLM (BLM RecQ like helicase)
- BTK (Bruton tyrosine kinase)
- CBL (Cbl proto-oncogene)
- CD79A (CD79a molecule)
- CDKN1A (cyclin dependent kinase inhibitor 1A)
- CDKN1B (cyclin dependent kinase inhibitor 1B)
- CHD8 (chromodomain helicase DNA binding protein 8)
- CUL4B (cullin 4B)
- DDX5 (DEAD-box helicase 5)
- DNMT3B (DNA methyltransferase 3 beta)
- EIF2S2 (eukaryotic translation initiation factor 2 subunit beta)
- EPHA5 (EPH receptor A5)
- EPHA7 (EPH receptor A7)
- ERCC3 (ERCC excision repair 3, TFIIH core complex helicase subunit)
- EXT1 (exostosin glycosyltransferase 1)
- FANCB (FA complementation group B)
- FAT1 (FAT atypical cadherin 1)
- FGFR3 (fibroblast growth factor receptor 3)
- FLT4 (fms related receptor tyrosine kinase 4)
- FYN (FYN proto-oncogene, Src family tyrosine kinase)
- GAPDH (glyceraldehyde-3-phosphate dehydrogenase)
- GNAS (GNAS complex locus)
- H3-3A (H3.3 histone A)
- H3-5 (H3.5 histone)
- HRAS (HRas proto-oncogene, GTPase)
- IGF1 (insulin like growth factor 1)
- INHBA (inhibin subunit beta A)
- IRF4 (interferon regulatory factor 4)
- JUN (Jun proto-oncogene, AP-1 transcription factor subunit)
- KIT (KIT proto-oncogene, receptor tyrosine kinase)
- LCTL (lactase like)

Study: PMC10328386
